Organism: Homo sapiens
Source: Harmonizome dataset DisGeNET Gene-Disease Associations
Set type: disease
Association: gene-disease associations curated from genetic association studies
Measurement: genetic association by data aggregation from genome-wide association and other genetic association studies

Genes (47):
- ABCA4 (ATP binding cassette subfamily A member 4)
- BBS1 (Bardet-Biedl syndrome 1)
- CABP4 (calcium binding protein 4)
- CACNA1F (calcium voltage-gated channel subunit alpha1 F)
- CACNA2D4 (calcium voltage-gated channel auxiliary subunit alpha2delta 4)
- CDCA3 (cell division cycle associated 3)
- CNGA3 (cyclic nucleotide gated channel subunit alpha 3)
- CRB1 (crumbs cell polarity complex component 1)
- DMBT1 (deleted in malignant brain tumors 1)
- DMD (dystrophin)
- DYNLT3 (dynein light chain Tctex-type 3)
- ERG (ETS transcription factor ERG)
- FGFR2 (fibroblast growth factor receptor 2)
- GNAT1 (G protein subunit alpha transducin 1)
- GNAZ (G protein subunit alpha z)
- GNB3 (G protein subunit beta 3)
- GPR179 (G protein-coupled receptor 179)
- GPR34 (G protein-coupled receptor 34)
- GRK1 (G protein-coupled receptor kinase 1)
- GRK7 (G protein-coupled receptor kinase 7)
- GRM6 (glutamate metabotropic receptor 6)
- GUCY2D (guanylate cyclase 2D, retinal)
- LRIT3 (leucine rich repeat, Ig-like and transmembrane domains 3)
- MAPRE3 (microtubule associated protein RP/EB family member 3)
- MYBPC1 (myosin binding protein C1)
- NR2E3 (nuclear receptor subfamily 2 group E member 3)
- NYX (nyctalopin)
- OTC (ornithine transcarbamylase)
- PDE6B (phosphodiesterase 6B)
- PLXNA2 (plexin A2)
- RBP3 (retinol binding protein 3)
- RBP4 (retinol binding protein 4)
- RDH5 (retinol dehydrogenase 5)
- RHO (rhodopsin)
- RNF7 (ring finger protein 7)
- RP2 (RP2 activator of ARL3 GTPase)
- RPE65 (retinoid isomerohydrolase RPE65)
- RPGR (retinitis pigmentosa GTPase regulator)
- SAG (S-antigen visual arrestin)
- SEC16B (SEC16 homolog B, endoplasmic reticulum export factor)
- SLC24A1 (solute carrier family 24 member 1)
- SOCS2 (suppressor of cytokine signaling 2)
- TIMP1 (TIMP metallopeptidase inhibitor 1)
- TRAPPC9 (trafficking protein particle complex subunit 9)
- TRPM1 (transient receptor potential cation channel subfamily M member 1)
- USH2A (usherin)
- USP11 (ubiquitin specific peptidase 11)

Gene list: Night Blindness
Link: https://www.disgenet.org/browser/0/1/0/C1848172
